Organism: Mus musculus
Source: Mouse Genome Informatics, Mammalian Phenotype annotations of single-gene genotypes

Genes whose perturbation gives this phenotype (12):
- Arl4d (ADP-ribosylation factor-like 4D): Arl4d<tm1a(EUCOMM)Wtsi>/Arl4d<tm1a(EUCOMM)Wtsi>
- Atpaf2 (ATP synthase mitochondrial F1 complex assembly factor 2): Atpaf2<tm1a(KOMP)Wtsi>/Atpaf2<+>
- Chtop (chromatin target of PRMT1): Chtop<tm1a(EUCOMM)Wtsi>/Chtop<tm1a(EUCOMM)Wtsi>
- Dusp4 (dual specificity phosphatase 4): Dusp4<tm1a(EUCOMM)Wtsi>/Dusp4<tm1a(EUCOMM)Wtsi>
- Fgfr1 (fibroblast growth factor receptor 1): Fgfr1<tm8.1Sor>/Fgfr1<tm8.1Sor> PMID:26341559
- Kat6a (K(lysine) acetyltransferase 6A): Kat6a<tm1Avo>/Kat6a<tm1Avo> PMID:19922872
- Mllt3 (myeloid/lymphoid or mixed-lineage leukemia; translocated to, 3): Mllt3<tm1Thr>/Mllt3<tm1Thr> PMID:12242306
- Ppp5c (protein phosphatase 5, catalytic subunit): Ppp5c<tm1a(EUCOMM)Wtsi>/Ppp5c<tm1a(EUCOMM)Wtsi>; Ppp5c<tm1a(EUCOMM)Wtsi>/Ppp5c<tm1a(EUCOMM)Wtsi> PMID:24652767
- sb (stub): sb/sb
- Vrtn (vertebrae development associated): Vrtn<em#Lhhg>/Vrtn<+> PMID:29904281
- Wnt3a (WNT family member 3A): Wnt3a<tm1Amc>/Wnt3a<vt> PMID:8595882
- Zc3hc1 (zinc finger, C3HC type 1): Zc3hc1<tm1a(KOMP)Wtsi>/Zc3hc1<tm1a(KOMP)Wtsi>

Phenotype: decreased thoracic vertebrae number
reduced number of the thirteen bony segments of the spine located anterior to the lumbar vertebrae and posterior to the cervical vertebrae
Identifier: MP:0004648
Synonyms: reduced thoracic vertebrae number
Parent terms: is a decreased presacral vertebrae number; is a abnormal thoracic vertebrae morphology
